Generalized Epilepsy with Febrile Seizures Plus
Homo sapiens, DisGeNET, curated associations

UMLS: C3502809
Class: Disease or Syndrome

Associated genes (9):
- SCN1B (sodium voltage-gated channel beta subunit 1): score 0.70; ORPHANET; 0 papers
- SCN1A (sodium voltage-gated channel alpha subunit 1): score 0.60; CLINGEN; 15 papers
- GABRG2 (gamma-aminobutyric acid type A receptor subunit gamma2): score 0.38; ORPHANET; 0 papers
- SCN2A (sodium voltage-gated channel alpha subunit 2): score 0.38; ORPHANET; 0 papers
- GABRD (gamma-aminobutyric acid type A receptor subunit delta): score 0.33; ORPHANET; 0 papers
- SCN9A (sodium voltage-gated channel alpha subunit 9): score 0.30; ORPHANET; 0 papers
- ADGRV1 (adhesion G protein-coupled receptor V1): score 0.30; ORPHANET; 1 papers
- STX1B (syntaxin 1B): score 0.30; ORPHANET; 1 papers
- HCN1 (hyperpolarization activated cyclic nucleotide gated potassium channel 1): score 0.30; ORPHANET; 1 papers
